Organism: Saccharomyces cerevisiae
Source: YeastEnrichr library PPI Hubs BioGRID 2018
Set type: interaction partners of the named gene

Genes (60):
RVB2, SRO9, SBA1, PSE1, SSC1, YLR345W, SPT21, DUR1, DOA4, ADY3, ULP2, HHT1, SGF29, ESP1, CDC19, HHT2, PDX1, APM1, RPB3, RPN11, RLP7, PRP46, COQ9, CYM1, MMS22,
BFR1, TOM1, HHF1, CMR1, HHF2, PUF2, HSP104, TCM62, VID24, PUF3, LAT1, RVB1, MIC60, ORC1, NTE1, SSB2, NAB2, PDA1, ESC1, SAM50, SBP1, PTC6, RPP0, DSN1, AIM23,
CDC73, OTU1, CEG1, LPD1, SPT10, BAT1, DHH1, SEC10, COX20, CSE4

Gene list: PDB1
